Pathway: Transport of Mature mRNA derived from an Intron-Containing Transcript
Species: Rattus norvegicus
Database: Reactome, Enrichment Map gene sets
Identifier: R-RNO-159236.1
Note: members projected from human orthologs

Genes (69):
Aaas, Alyref, Casc3, Cdc40, Chtop, Ddx39a, Ddx39b, Dhx38, Eif4a3, Fyttd1, Gle1, Magoh, Magohb, Ncbp1, Ncbp2, Ndc1, Nup107, Nup133, Nup153, Nup155, Nup160, Nup188, Nup205, Nup210, Nup214,
Nup35, Nup37, Nup42, Nup43, Nup50, Nup54, Nup58, Nup62, Nup85, Nup88, Nup93, Nup98, Nxf1, Nxf2, Nxf5, Nxf7, Nxt1, Poldip3, Pom121, Rae1, Ranbp2, Rbm8a, Rnps1, Sarnp, Sec13,
Slu7, Srrm1, Srsf1, Srsf11, Srsf2, Srsf3, Srsf5, Srsf7, Srsf9, Thoc2, Thoc3, Thoc5, Thoc6, Thoc7, Tpr, U2af1, U2af1l4, U2af2, Upf3b
